# familial hemophagocytic lymphohistiocytosis 3

Organism: Caenorhabditis elegans
Source: Alliance of Genome Resources disease annotations
Evidence codes: IEA electronic annotation

A hemophagocytic lymphohistiocytosis that has material basis in a mutation of the UNC13D gene on chromosome 17q25.1.

Associated genes (1):
- F54G2.1 (BAI1-associated protein 3): implicated via orthology, IEA based on UNC13D (Hsa); IEA based on UNC13D (Hsa), Unc13d (Mmu)

Identifier: DOID:0110923
Synonyms: FHL3; HLH3; HPLH3; UNC13D-RELATED CONDITION
Parent terms: is a autosomal recessive disease; is a Familial Hemophagocytic Lymphohistiocytoses
